GO term: oxidoreductase activity
Species: Escherichia coli K-12
Database: Gene Ontology annotations
Description: Catalysis of an oxidation-reduction (redox) reaction, a reversible chemical reaction in which the oxidation state of an atom or atoms within a molecule is altered. One substrate acts as a hydrogen or electron donor and becomes oxidized, while the other acts as hydrogen or electron acceptor and becomes reduced.
Identifier: GO:0016491
Synonyms: redox activity
Parent terms: is a catalytic activity
Child terms with annotated genes: monooxygenase activity (10); steroid dehydrogenase activity (2); oxidoreductase activity, acting on CH-OH group of donors (108); oxidoreductase activity, acting on the CH-CH group of donors (33); oxidoreductase activity, acting on the CH-NH2 group of donors (8); oxidoreductase activity, acting on the CH-NH group of donors (15); oxidoreductase activity, acting on NAD(P)H (48); oxidoreductase activity, acting on other nitrogenous compounds as donors (24); oxidoreductase activity, acting on a sulfur group of donors (37); oxidoreductase activity, acting on a heme group of donors (8); oxidoreductase activity, acting on diphenols and related substances as donors (11); oxidoreductase activity, acting on peroxide as acceptor (14); oxidoreductase activity, acting on hydrogen as donor (7); oxidoreductase activity, acting on single donors with incorporation of molecular oxygen (3); oxidoreductase activity, acting on paired donors, with incorporation or reduction of molecular oxygen (22); oxidoreductase activity, acting on superoxide radicals as acceptor (3); oxidoreductase activity, acting on metal ions (9); oxidoreductase activity, acting on CH or CH2 groups (22); oxidoreductase activity, acting on iron-sulfur proteins as donors (3); oxidoreductase activity, acting on the aldehyde or oxo group of donors (35); oxidoreductase activity, acting on phosphorus or arsenic in donors (4); selenate reductase activity (3); glycyl-radical enzyme activating activity (5); dioxygenase activity (14)
Aspect: molecular function
Evidence codes: IBA biological aspect of ancestor; IDA direct assay; IEA electronic annotation; IMP mutant phenotype; NAS non-traceable author statement; TAS traceable author statement

Genes annotated directly (17):
- aldB (aldehyde dehydrogenase B): enables, IDA PMID:15659684; IEA; IBA
- bfr (bacterioferritin): enables, NAS PMID:8477705
- feaB (phenylacetaldehyde dehydrogenase): enables, IDA PMID:16731973; IEA
- hcp (protein S-nitrosylase): enables, IDA PMID:16928682; IEA
- katG (catalase/hydroperoxidase HPI): enables, IDA PMID:15280362; IDA PMID:3886630
- mdh (malate dehydrogenase): enables, IDA PMID:4960671; IEA
- pdxH (pyridoxine/pyridoxamine 5'-phosphate oxidase): enables, IDA PMID:7860596
- pflA (pyruvate formate-lyase activating enzyme): enables, IDA PMID:19711960; IEA
- puuB (gamma-glutamylputrescine oxidase): enables, IMP PMID:15590624
- sodB (superoxide dismutase (Fe)): enables, IDA PMID:1447175
- tdh (threonine dehydrogenase): enables, IDA PMID:6780553; IEA
- trhO (tRNA U34 hydroxylase TrhO): enables, IDA PMID:31253794; IBA
- xdhA (putative xanthine dehydrogenase molybdenum-binding subunit XdhA): enables, IMP PMID:10986234; IEA; IBA
- yeaE (methylglyoxal reductase YeaE): enables, IDA PMID:16077126; IEA; IBA
- ygfK (putative oxidoreductase, Fe-S subunit): enables, TAS PMID:22094925; IEA; IBA
- ygiN (putative quinol monooxygenase YgiN): enables, IDA PMID:15613473; IBA
- yieF (quinone reductase): enables, IDA PMID:14766567; IEA

Genes annotated directly: enables, IEA (145):
allD frdA nrdG yihU pflC mnmC ccp yiaY gabD ynfE sdhB ydfI trxB dkgB ydhV ssuE wrbA hcaD ucpA dmsB dsbA frdB gatD ydeM mhpB
paoA eutG sad ynfG queG nrdF tauD nemA dmsA ilvC ykgE fcl rspB cueO torZ ynfF cysI lldD yahK nfeF mtlD glcF glxR ahr lgoD
pntA rclA nadB xdhB tpx yidF torA ydbK ydjA maeB aceE ydcJ fdnG fucO guaC yggP proC yqhD preA puuC aroE gor paoB dkgA paaH
nfsA ydeP frmA aldA ydjG ydjJ ygfM nuoE gltB gldA fadJ hcaB fadB qorA yhdH bisC guaB fdoG eutE gdhA ygiD putA ahpF ndh fpr
thrA lpd uxuB uxaB betB pdxB yiaK yjjW glpC hcxB hcxA astD metL aslB bcp adhE proA patD narG dusB narZ garR dps ybiY hybA
napA nuoG sdhA nrdD yajO adhP ahpC sthA nrdB xdhC solA tas fdhF hmp ydhF yeiQ folD ribD fadH ybdR

Genes annotated directly: enables, IEA; IBA (23):
- preT (dihydropyrimidine dehydrogenase (NAD(+)) subunit PreT)
- ygbJ (putative L-threonate dehydrogenase)
- ydjL (putative zinc-binding dehydrogenase YdjL)
- yphC (putative zinc-binding dehydrogenase YphC)
- hcr (NADH oxidoreductase)
- cysJ (sulfite reductase, flavoprotein subunit)
- fre (NAD(P)H-flavin reductase)
- nfsB (NAD(P)H-dependent nitroreductase NfsB)
- curA (NADPH-dependent curcumin/dihydrocurcumin reductase)
- ftsP (cell division protein FtsP)
- gltD (glutamate synthase subunit GltD)
- paaE (phenylacetyl-CoA 1,2-epoxidase, reductase subunit)
- nirB (nitrite reductase (NADH) large subunit)
- paoC (aldehyde dehydrogenase, molybdenum cofactor-binding subunit)
- rutE (putative malonic semialdehyde reductase)
- norW (NADH:flavorubredoxin reductase)
- aegA (putative oxidoreductase AegA)
- ccmG (thiol:disulfide oxidoreductase CcmG)
- norV (anaerobic nitric oxide reductase flavorubredoxin)
- ygfT (putative oxidoreductase YgfT)
- xdhD (fused putative xanthine/hypoxanthine oxidase: molybdopterin-binding subunit and Fe-S binding subunit)
- paaZ (fused 3-oxo-5,6-dehydrosuberyl-CoA semialdehyde dehydrogenase and oxepin-CoA hydrolase)
- yeaX (carnitine monooxygenase subunit YeaX)

Genes annotated directly: enables, IBA (16):
- ccmF (holocytochrome c synthase CcmF component)
- folM (dihydromonapterin reductase)
- hybB (hydrogenase 2 membrane subunit)
- idnO (5-keto-D-gluconate 5-reductase)
- msrP (protein-L-methionine sulfoxide reductase catalytic subunit MsrP)
- nrfB (periplasmic nitrite reductase penta-heme c-type cytochrome)
- nrfE (putative cytochrome c-type biogenesis protein NrfE)
- wecC (UDP-N-acetyl-D-mannosamine dehydrogenase)
- ybbO (NADP(+)-dependent aldehyde reductase YbbO)
- ycjQ (D-guloside 3-dehydrogenase)
- ygfF (putative oxidoreductase YgfF)
- ygjR (putative oxidoreductase YgjR)
- yibA (putative lyase containing HEAT-repeat)
- yibN (putative sulfurtransferase YibN)
- yiiM (6-hydroxyaminopurine reductase)
- yohF (putative oxidoreductase YohF)

Further genes annotated to more specific terms (212):
adeD, aidB, alkB, appB, appC, argC, arnA, arsC, asd, azoR, betA, btuE, caiA, ccmC, ccmH, chbF, cydA, cydB, cydX, cyoA, cyoB, cyoC, cyoD, cysG, cysH,
dadA, dapB, dld, dmlA, dmsC, dnaJ, dsbB, dsbC, dsbD, dusA, dusC, dxr, efeB, entA, epd, epmC, fabG, fabI, fadE, fadI, fdnH, fdnI, fdoH, fdoI, fhuF,
folA, frdC, frdD, ftnA, ftnB, ftp, gapA, gcd, gcvP, ghrA, ghrB, glaH, glcD, glcE, glpA, glpB, glpD, gnd, gpr, gpsA, grxA, grxB, grxC, grxD, gstB,
hcaC, hcaE, hcaF, hdhA, hemA, hemF, hemG, hemN, hemW, hisD, hyaA, hyaB, hyaC, hybC, hybO, hycC, hycE, hycF, hycG, hyfB, hyfD, hyfG, hyfH, hyfI, icd,
idnD, ispG, ispH, katE, kduD, kefF, kefG, ldhA, leuB, lhgD, maeA, mdaB, melA, metF, mhpA, mhpF, mqo, msrA, msrB, msrC, msrQ, murB, narH, narI, narV,
narY, nirD, nrdA, nrdE, nrfA, nrfC, nuoA, nuoB, nuoC, nuoF, nuoH, nuoI, nuoJ, nuoK, nuoL, nuoM, nuoN, osmC, paaA, panE, pdxA, pdxI, phoA, poxB, pyrD,
qorB, queF, RdsA, rfbD, roxA, rseC, rsxA, rsxB, rsxC, rsxD, rsxG, rutA, rutF, sdhC, serA, sodA, sodC, srlD, ssuD, sucA, trxA, trxC, tynA, tyrA, ubiF,
ubiH, ubiI, ugd, usg, ybiX, ycaK, ycjS, yddH, ydfG, ydgJ, ydhX, ydiB, ydiJ, ydiO, yeaW, yeeZ, yfcG, yfdG, yfeX, yfgD, yfiH, ygcU, ygcW, yghA, yghU,
yhaK, yhbW, yhhW, yhhX, ykgF, ykgG, yliI, ynfH, yqjG, yraR, ytfE, zwf
